Phenotype: abnormal cell adhesion
Species: Mus musculus
Database: Mouse Genome Informatics, Mammalian Phenotype annotations of single-gene genotypes
Description: altered ability of a cell to adhere to another cell or to a non-cellular component of the environment
Identifier: MP:0003566
Parent terms: is a abnormal cell physiology
Child terms with annotated genes: abnormal podocyte adhesion (2); increased cell adhesion (11); decreased cell adhesion (27); abnormal vascular endothelial cell adhesion (1); abnormal keratinocyte adhesion (7)

Genes whose perturbation gives this phenotype (58):
- Mrtfb (myocardin related transcription factor B): Mrtfb<tm1.1Msp>/Mrtfb<tm1.1Msp> PMID:22899851
- Sdc4 (syndecan 4): Sdc4<tm1Tmu>/Sdc4<tm1Tmu> PMID:10681494
- Palld (palladin, cytoskeletal associated protein): Palld<tm1Zgwg>/Palld<tm1Zgwg> PMID:15950489
- Mfge8 (milk fat globule EGF and factor V/VIII domain containing): Mfge8<tm1Shur>/Mfge8<tm1Shur> PMID:19240116
- Coro7 (coronin 7): Coro7<tm1a(EUCOMM)Hmgu>/Coro7<tm1a(EUCOMM)Hmgu> PMID:27143109
- Ptpra (protein tyrosine phosphatase receptor type A): Ptpra<tm1Sap>/Ptpra<tm1Sap> PMID:10339427
- Itga11 (integrin alpha 11): Itga11<tm1Dgul>/Itga11<tm1Dgul> PMID:17420280
- Itga8 (integrin alpha 8): Itga8<tm1Lfr>/Itga8<tm1Lfr> PMID:19769957
- Mtss1 (MTSS I-BAR domain containing 1): Mtss1<Gt(CSC156)Byg>/Mtss1<Gt(CSC156)Byg> PMID:21695258
- Myh11 (myosin, heavy polypeptide 11, smooth muscle): Myh11<tm1.1Dmmz>/Myh11<tm1.1Dmmz> PMID:22511748
- Gmnn (geminin): Gmnn<tm1Nyma>/Gmnn<tm1Nyma> PMID:17054725
- Por (cytochrome p450 oxidoreductase): Por<tm1Cbk>/Por<tm1Cbk> PMID:11742006
- Vcl (vinculin): Vcl<tm1Eda>/Vcl<tm1Eda> PMID:9486805; Vcl<tm1.1Whz>/Vcl<tm1.1Whz> PMID:20644727
- Itgb3 (integrin beta 3): Itgb3<tm1Hyn>/Itgb3<tm1Hyn> PMID:11786903
- Daam1 (dishevelled associated activator of morphogenesis 1): Daam1<Gt(RRT390)Byg>/Daam1<Gt(RRT390)Byg> PMID:21177343
- Fermt2 (fermitin family member 2): Fermt2<tm1Ref>/Fermt2<tm1Ref> PMID:18483218
- Shc1 (src homology 2 domain-containing transforming protein C1): Shc1<tm1Paw>/Shc1<tm1Paw> PMID:10809671
- Myh9 (myosin, heavy polypeptide 9, non-muscle): Myh9<tm2(GFP/MYH10)Rsad>/Myh9<tm2(GFP/MYH10)Rsad> PMID:20679233; Myh9<tm3(GFP/MYH9/MYH10)Rsad>/Myh9<tm3(GFP/MYH9/MYH10)Rsad> PMID:20679233; Myh9<tm4(GFP/MYH10/MYH9)Rsad>/Myh9<tm4(GFP/MYH10/MYH9)Rsad> PMID:20679233
- Wfdc1 (WAP four-disulfide core domain 1): Wfdc1<tm1Bcm>/Wfdc1<tm1Bcm> PMID:25219356
- Dsg2 (desmoglein 2): Dsg2<em1Spin>/Dsg2<em1Spin> PMID:36268721
- Coro2b (coronin, actin binding protein, 2B): Coro2b<tm1(KOMP)Wtsi>/Coro2b<tm1(KOMP)Wtsi> PMID:29162887
- Itga2 (integrin alpha 2): Itga2<tm1.1Eck>/Itga2<tm1.1Eck> PMID:16636073; Itga2<tm1Ztr>/Itga2<tm1Ztr> PMID:12107118
- Pax5 (paired box 5): Pax5<tm1Mbu>/Pax5<tm1Mbu> PMID:17658281
- Itga2b (integrin alpha 2b): Itga2b<tm1(GFP/cre)Emam>/Itga2b<tm1(GFP/cre)Emam> PMID:12871637
- Cln3 (CLN3 lysosomal/endosomal transmembrane protein, battenin): Cln3<tm1Nbm>/Cln3<tm1Nbm> PMID:27101989
- Tns1 (tensin 1): Tns1<tm1Efu>/Tns1<tm1Efu> PMID:9087448
- Dlc1 (deleted in liver cancer 1): Dlc1<tm1Lec>/Dlc1<tm1Lec> PMID:15710412
- Cripto (cripto, EGF-CFC family member): Cripto<tm1Eda>/Cripto<tm1Eda> PMID:9876177
- Dsg3 (desmoglein 3): Dsg3<tm1Stan>/Dsg3<tm1Stan> PMID:9166409
- Rapgef1 (Rap guanine nucleotide exchange factor (GEF) 1): Rapgef1<Gt(pGT1.8geo)5Pgr>/Rapgef1<Gt(pGT1.8geo)5Pgr> PMID:12466202
- am (amputated): am/am PMID:670324; am/am PMID:7441149
- Bcl2 (B cell leukemia/lymphoma 2): Bcl2<tm1Sjk>/Bcl2<tm1Sjk> PMID:9950951
- Nckipsd (NCK interacting protein with SH3 domain): Nckipsd<tm1.2Toft>/Nckipsd<tm1.2Toft> PMID:19778379
- Serpinb5 (serine (or cysteine) peptidase inhibitor, clade B, member 5): Serpinb5<tm1Zha>/Serpinb5<+> PMID:14985257
- Tmem182 (transmembrane protein 182): Tmem182<em1Cya>/Tmem182<em1Cya> PMID:34427057
- Fndc3b (fibronectin type III domain containing 3B): Fndc3b<tm1Maim>/Fndc3b<tm1Maim> PMID:19138685
- Tgm2 (transglutaminase 2, C polypeptide): Tgm2<tm1.1Rmgr>/Tgm2<tm1.1Rmgr> PMID:11274171
- Myo1f (myosin IF): Myo1f<tm1.1Flv>/Myo1f<tm1.1Flv> PMID:17023661
- Postn (periostin, osteoblast specific factor): Postn<tm1Jmol>/Postn<tm1Jmol> PMID:17569887
- Dnm1l (dynamin 1-like): Dnm1l<Py>/Dnm1l<Py> PMID:20585624
- Tcf23 (transcription factor 23): Tcf23<em1Hoi>/Tcf23<em1Hoi> PMID:39014976
- Col13a1 (collagen, type XIII, alpha 1): Col13a1<tm1Pih>/Col13a1<tm1Pih> PMID:11583983
- Ppp5c (protein phosphatase 5, catalytic subunit): Ppp5c<tm1.2Rhon>/Ppp5c<tm1.2Rhon> PMID:21921034
- Rapgef6 (Rap guanine nucleotide exchange factor (GEF) 6): Rapgef6<tm1.1Tkat>/Rapgef6<tm1.1Tkat> PMID:17538012
- Calr (calreticulin): Calr<tm1Star>/Calr<tm1Star> PMID:9126744
- Itgb1 (integrin beta 1 (fibronectin receptor beta)): Itgb1<tm2Son>/Itgb1<tm2Son> PMID:9553049
- Ston1 (stonin 1): Ston1<tm1.1Tmar>/Ston1<tm1.1Tmar> PMID:26437238
- Rhob (ras homolog family member B): Rhob<tm1Gcp>/Rhob<tm1Gcp> PMID:11564874
- Zyx (zyxin): Zyx<tm1Mbk>/Zyx<tm1Mbk> PMID:16505170
- Itgam (integrin alpha M): Itgam<tm1Rws>/Itgam<tm1Rws> PMID:11078603
- Brca1 (breast cancer 1, early onset): Brca1<tm2.1Cxd>/Brca1<tm2.1Cxd> PMID:18343216
- Rapgef2 (Rap guanine nucleotide exchange factor (GEF) 2): Rapgef2<tm1.2Hous>/Rapgef2<tm1.2Hous> PMID:20595512
- Slit2 (slit guidance ligand 2): Slit2<tm1Matl>/Slit2<tm1Matl> PMID:16439476
- Flnb (filamin, beta): Flnb<tm1Vshn>/Flnb<tm1Vshn> PMID:17510210
- Vezt (vezatin, adherens junctions transmembrane protein): Vezt<tm1.1Smc>/Vezt<tm1.1Smc> PMID:17452094
- Pak4 (p21 (RAC1) activated kinase 4): Pak4<tm1Amin>/Pak4<tm1Amin> PMID:14517283
- Pkp1 (plakophilin 1): Pkp1<tm2d(KOMP)Wtsi>/Pkp1<tm2d(KOMP)Wtsi> PMID:27033150
- Pomt2 (protein-O-mannosyltransferase 2): Pomt2<tm1Sstr>/Pomt2<tm1Sstr> PMID:24297939

Further genes annotated to more specific terms (37):
- Sele (selectin, endothelial cell)
- Clic4 (chloride intracellular channel 4)
- Ppard (peroxisome proliferator activator receptor delta)
- Bmal1 (basic helix-loop-helix ARNT like 1)
- Itgb7 (integrin beta 7)
- Selplg (selectin, platelet (p-selectin) ligand)
- Fut4 (fucosyltransferase 4)
- Fermt1 (fermitin family member 1)
- Myo9a (myosin IXa)
- Chst4 (carbohydrate sulfotransferase 4)
- Actn4 (actinin alpha 4)
- B4gat1 (beta-1,4-glucuronyltransferase 1)
- Adam17 (a disintegrin and metallopeptidase domain 17)
- Cd44 (CD44 antigen)
- Aoc3 (amine oxidase, copper containing 3)
- Ccr2 (C-C motif chemokine receptor 2)
- Slc35c1 (solute carrier family 35, member C1)
- Fas (Fas cell surface death receptor)
- Adipoq (adiponectin, C1Q and collagen domain containing)
- Glg1 (golgi apparatus protein 1)
- Gcnt1 (glucosaminyl (N-acetyl) transferase 1, core 2)
- Adora2b (adenosine A2b receptor)
- Tuft1 (tuftelin 1)
- Selp (selectin, platelet)
- Itgb4 (integrin beta 4)
- Edil3 (EGF-like repeats and discoidin I-like domains 3)
- F2rl1 (F2R like trypsin receptor 1)
- Arhgap25 (Rho GTPase activating protein 25)
- St3gal6 (ST3 beta-galactoside alpha-2,3-sialyltransferase 6)
- Cd24a (CD24a antigen)
- Itgal (integrin alpha L)
- F3 (coagulation factor III, tissue factor)
- Nos3 (nitric oxide synthase 3, endothelial cell)
- Nos1 (nitric oxide synthase 1, neuronal)
- Cd82 (CD82 antigen)
- Sell (selectin, lymphocyte)
- Galnt1 (polypeptide N-acetylgalactosaminyltransferase 1)
